Organism: Mus musculus
Source: Alliance of Genome Resources disease annotations
Evidence codes: IEA electronic annotation

Associated genes (1):
- Lmna (lamin A): implicated via orthology, IEA based on LMNA (Hsa)

Disease: lipoatrophic diabetes mellitus
A type 2 diabetes mellitus that is characterized by severe insulin resistance and lipodystrophy.
Identifier: DOID:11712
Synonyms: FAMILIAL PARTIAL LIPODYSTROPHY 2; lipoatrophic diabetes
Parent terms: is a lipodystrophy; is a type 2 diabetes mellitus
